Organism: Mus musculus
Source: Alliance of Genome Resources curated wild-type expression
Aspect: anatomical structure

Genes expressed here (54):
- Ddr2 (discoidin domain receptor family, member 2): (TS21, RNA in situ)
- Tcn2 (transcobalamin 2): (TS21, RNA in situ)
- Meis1 (Meis homeobox 1): (TS23, RNA in situ)
- Ltbp1 (latent transforming growth factor beta binding protein 1): (TS21, RNA in situ)
- Col3a1 (collagen, type III, alpha 1): (TS21, RNA in situ)
- Wif1 (Wnt inhibitory factor 1): (TS23, RNA in situ) PMID:23087175
- Aldh1a2 (aldehyde dehydrogenase family 1, subfamily A2): (TS21, RNA in situ)
- Ndrg2 (N-myc downstream regulated gene 2): (TS23, RNA in situ)
- S1pr3 (sphingosine-1-phosphate receptor 3): (TS21, RNA in situ)
- Itih5 (inter-alpha-trypsin inhibitor, heavy chain 5): (TS21, RNA in situ)
- Tcf7 (transcription factor 7, T cell specific): (TS23, RNA in situ)
- Cdh11 (cadherin 11): (TS21, RNA in situ)
- Tet3 (tet methylcytosine dioxygenase 3): (TS22, RNA in situ) PMID:23920106
- Apobec3 (apolipoprotein B mRNA editing enzyme, catalytic polypeptide 3): (TS22, RNA in situ) PMID:23920106
- Mlh1 (mutL homolog 1): (TS22, RNA in situ) PMID:23920106
- Pms2 (PMS1 homolog2, mismatch repair system component): (TS22, RNA in situ) PMID:23920106
- Dnmt3b (DNA methyltransferase 3B): (TS23, RNA in situ); (TS22, RNA in situ) PMID:23920106; 1 more
- Mybpc1 (myosin binding protein C, slow-type): (TS21, RNA in situ)
- Tet2 (tet methylcytosine dioxygenase 2): (TS22, RNA in situ) PMID:23920106
- Dnmt3a (DNA methyltransferase 3A): (TS22, RNA in situ); (TS22, RNA in situ) PMID:23920106
- Sema5a (sema domain, seven thrombospondin repeats (type 1 and type 1-like), transmembrane domain (TM) and short cytoplasmic domain, (semaphorin) 5A): (TS21, RNA in situ)
- Myo15b (myosin XVB): (TS21, RNA in situ)
- Lgals1 (lectin, galactose binding, soluble 1): (TS21, RNA in situ)
- Mbd4 (methyl-CpG binding domain protein 4): (TS22, RNA in situ) PMID:23920106
- Nfib (nuclear factor I/B): (TS23, RNA in situ)
- Aff3 (AF4/FMR2 family, member 3): (TS21, RNA in situ)
- Msh2 (mutS homolog 2): (TS22, RNA in situ) PMID:23920106
- Apobec2 (apolipoprotein B mRNA editing enzyme, catalytic polypeptide 2): (TS22, RNA in situ) PMID:23920106
- Ung (uracil DNA glycosylase): (TS22, RNA in situ) PMID:23920106
- Dnmt1 (DNA methyltransferase 1): (TS22, RNA in situ) PMID:23920106
- Aicda (activation-induced cytidine deaminase): (TS22, RNA in situ) PMID:23920106
- Slc3a1 (solute carrier family 3, member 1): (TS21, RNA in situ)
- Inhba (inhibin beta-A): (TS23, RNA in situ) PMID:17592132
- Tgfbi (transforming growth factor, beta induced): (TS21, RNA in situ)
- Prickle2 (prickle planar cell polarity protein 2): (TS21, RNA in situ)
- Crip2 (cysteine rich protein 2): (TS23, RNA in situ)
- Usf1 (upstream transcription factor 1): (TS23, RNA in situ)
- Pdgfra (platelet derived growth factor receptor, alpha polypeptide): (TS21, RNA in situ)
- Wnt5a (WNT family member 5A): (TS21, RNA in situ)
- Tmem100 (transmembrane protein 100): (TS21, RNA in situ)
- Tdg (thymine DNA glycosylase): (TS22, RNA in situ) PMID:23920106
- Tet1 (tet methylcytosine dioxygenase 1): (TS22, RNA in situ) PMID:23920106
- Smug1 (single-strand selective monofunctional uracil DNA glycosylase): (TS22, RNA in situ) PMID:23920106
- Smoc2 (SPARC related modular calcium binding 2): (TS21, RNA in situ)
- Esr1 (estrogen receptor 1 (alpha)): (TS23, immunohistochemistry) PMID:37335379
- Nphp1 (nephronophthisis 1 (juvenile) homolog (human)): (TS21, RNA in situ)
- Satb1 (special AT-rich sequence binding protein 1): (TS23, RNA in situ)
- Tshz3 (teashirt zinc finger family member 3): (TS21, RNA in situ)
- Col23a1 (collagen, type XXIII, alpha 1): (TS21, RNA in situ)
- Gata2 (GATA binding protein 2): (TS23, RNA in situ)
- Chd2 (chromodomain helicase DNA binding protein 2): (TS22, RNA in situ) PMID:23920106
- Ar (androgen receptor): (TS20, immunohistochemistry) PMID:37335379
- Six6 (sine oculis-related homeobox 6): (TS23, RNA in situ)
- Pid1 (phosphotyrosine interaction domain containing 1): (TS21, RNA in situ)

Structure: mesenchyme of nephric duct of male
Identifier: EMAPA:29177
Parent terms: is a male reproductive system mesenchyme; part of nephric duct of male
